Gene group: Aromatic amino acid hydroxylase family
Species: Homo sapiens
Database: HGNC gene groups
Description: The members of the family of aromatic amino acid hydroxylases, phenylalanine hydroxylase, tyrosine hydroxylase, and tryptophan hydroxylase, are defined both by their amino acid substrates and by the use of a tetrahydropterin to provide the electrons for the monooxygenation reaction these enzymes catalyze. References: PMID:36639008.
Identifier: HGNC group 3458

Members (4):
PAH, TH, TPH1, TPH2
